Organism: Homo sapiens
Source: Rat Genome Database disease ontology annotations
Evidence codes: EXP inferred from experiment; IAGP association of genotype and phenotype; IDA direct assay; ISO sequence orthology

Genes annotated directly (31):
- RNF213 (ring finger protein 213): IAGP from ClinVar PMID:25741868
- IL6 (interleukin 6): susceptibility, IAGP PMID:15331795
- TNF (tumor necrosis factor): IAGP PMID:16322490
- PPP1R1B (protein phosphatase 1 regulatory inhibitor subunit 1B): ISO PMID:23543809
- ARVCF (ARVCF delta catenin family member): IAGP from ClinVar PMID:25741868
- COL4A1 (collagen type IV alpha 1 chain): IAGP from ClinVar PMID:16598045
- ERF (ETS2 repressor factor): IAGP from ClinVar
- SERPING1 (serpin family G member 1): treatment, IDA PMID:21779364
- KCNJ1 (potassium inwardly rectifying channel subfamily J member 1): IAGP from ClinVar PMID:11318951
- PLAT (plasminogen activator, tissue type): EXP from CTD PMID:11320361
- CHD7 (chromodomain helicase DNA binding protein 7): IAGP from ClinVar PMID:18505430
- SHOC2 (SHOC2 leucine rich repeat scaffold protein): ISO PMID:34368865
- NRAS (NRAS proto-oncogene, GTPase): IAGP from ClinVar PMID:23334668
- PIK3CA (phosphatidylinositol-4,5-bisphosphate 3-kinase catalytic subunit alpha): IAGP from ClinVar PMID:18829572
- PLAU (plasminogen activator, urokinase): EXP from CTD PMID:10392865; ISO PMID:21779364
- PSEN1 (presenilin 1): ISO PMID:9160754
- CDC42 (cell division cycle 42): IAGP from ClinVar PMID:25741868
- UBIAD1 (UbiA prenyltransferase domain containing 1): EXP from CTD PMID:23533172
- EPHB4 (EPH receptor B4): IAGP from ClinVar PMID:25741868
- SLC23A1 (solute carrier family 23 member 1): EXP from CTD PMID:11984597
- NOS3 (nitric oxide synthase 3): treatment, ISO PMID:29203281
- F10 (coagulation factor X): IAGP from ClinVar PMID:25741868
- NSD2 (nuclear receptor binding SET domain protein 2): IAGP from ClinVar PMID:23823660
- HBB (hemoglobin subunit beta): ISO PMID:21725744
- ITGB3 (integrin subunit beta 3): IAGP from ClinVar PMID:16199547
- MKS1 (MKS transition zone complex subunit 1): IAGP from ClinVar PMID:16415886
- IL1RAPL1 (interleukin 1 receptor accessory protein like 1): IAGP from ClinVar
- F7 (coagulation factor VII): EXP from CTD PMID:15595332
- FREM1 (FRAS1 related extracellular matrix 1): IAGP from ClinVar PMID:25741868
- HSPB1 (heat shock protein family B (small) member 1): ISO PMID:15472083
- TF (transferrin): ISO PMID:16671451

Further genes annotated to more specific terms (166):
ABCB11, ABCC8, ACE, ADIPOQ, ADORA1, AGER, AIF1, ANXA1, AP1S1, APEX1, APOE, APP, AQP4, ATP6V1A, BACE1, BAX, BCL2, BCL2L1, BDNF, BECN1, BNIP3, BNIP3L, C3, CA2, CASP12,
CASP3, CASP8, CASP9, CCL20, CD14, CD36, CFH, CFHR1, CNOT1, CNTF, COL4A2, CRH, CSF3, CUL4B, CXCL1, CXCR4, CYBB, CYP3A4, DAG1, DCX, DDIT3, DDX3X, EDN1, EDNRB, EPO,
ERBB4, ERN1, ESR1, F13A1, F2, F8, FLT1, FTO, GABRB3, GDNF, GLI1, GP6, GPX3, GSK3B, GSN, HCN1, HIF1A, HMOX1, HMOX2, HP, HSPD1, HTR1B, IARS2, ICAM1, IFNB1,
IL1B, IL1RN, IREB2, IRF9, ITGA2, ITGA2B, ITGAV, ITGB2, KANSL1, KAT6B, KCNJ10, KCNN4, KDR, LCN2, MAP1LC3A, MAP3K5, MAP3K7, MDM2, MIR126, MIR140, MIR152, MIR23A, MMP12, MMP13, MMP2,
MMP3, MMP9, MPZ, MT-TL1, MT1A, MT2A, MTOR, NF1, NFE2L2, NFKB1, NFKB2, NFKBIA, NGB, NLK, NOS2, NOTCH1, NPPB, NPY, NQO1, NRG1, NSD1, NTN1, NTRK2, PDCD10, PDGFRB,
PIK3CB, PKD1L1, PLOD3, POMC, PPARG, PRKN, PTCH1, PTGS2, PURA, QARS1, RAD21, RELA, RELB, S100B, SEMA6B, SERPINA3, SERPINC1, SHH, SLC24A1, SLC8B1, SMO, SNRNP200, SPP1, SPTLC1, SQSTM1,
STAT3, TACR1, TCF4, THBS1, THBS2, TJP1, TLR4, TMBIM6, TNC, TREM1, TRPM4, UNC5B, VEGFA, YAP1, ZEB2, ZNF292

Disease: Intracranial Hemorrhages
Bleeding within the SKULL, including hemorrhages in the brain and the three membranes of MENINGES. The escape of blood often leads to the formation of HEMATOMA in the cranial epidural, subdural, and subarachnoid spaces.
Identifier: DOID:9003104
Synonyms: Brain Hemorrhage; Brain Hemorrhages; intracranial hemorrhage; Posterior Fossa Hemorrhage; posterior fossa hemorrhages
Parent terms: is a cerebrovascular disease; is a Hemorrhage
Child terms with annotated genes: pituitary apoplexy (1); Subarachnoid Hemorrhage (76); Cerebral Hemorrhage (112); Traumatic Intracranial Hemorrhage (11)
